# DUX4

Organism: Homo sapiens
Source: Harmonizome dataset JASPAR Predicted Human Transcription Factor Targets 2025
Set type: transcription factor
Association: target gene-transcription factor associations predicted using known transcription factor binding site motifs
Measurement: association by computational motif search

Genes (2500):
H4C15, H3C7, PRR20E, GALNTL5, GYG2, MTO1, CGAS, RB1CC1, GYPE, TLCD3B, MACC1, CD160, WFDC11, TTC1, OR11H1, STATH, SSU72L3, SSU72L5, RAB37, ZIM3, OR6C65, HTR1F, PCDHA6, H2BC4, DRC2,
DMAC1, MLST8, OR11H12, SSU72L6, CFAP46, TECRL, ABCA10, SPRR2E, VEGFD, DCN, ADH7, MMP12, SELENOP, CLDN23, OR5D13, TRIM15, MSANTD3-TMEFF1, COQ10A, DUS2, MCTS1, AKR1C1, ULBP2, LRRC70, DLC1, DEFB119,
CSF2RB, PRAMEF7, TRIM51, TRIM49D2, KRTAP3-2, OR6C68, OR8U1, OR52N4, PNKD, LSM6, SLC10A5, TMPRSS15, OR2M3, ABCA6, TMPRSS11F, FYCO1, CD200R1, THSD4, ODAM, PRDM7, MED21, ST3GAL4, FABP9, MC5R, RTN4IP1,
SOCS4, LY6S-AS1, PKD1L2, ABCG1, HLA-DQB2, MRPL37, SH3BGRL, RNASE9, IFNK, SLC26A7, CD163L1, TMPRSS4, XCL2, C8A, OR13A1, NIT2, IL22RA2, LIPI, IFNG, IFNAR2-IL10RB, PRAMEF12, TRIM48, TMLHE, PRAMEF1, PRAMEF2,
HNRNPCL4, SNTG1, DEFB107B, HLA-G, OR52J3, ARHGEF9, FOXR1, STAP1, ZSCAN5C, OR14K1, OMD, RBMXL2, MRNIP, CDH10, OR1L8, TMEM71, KCNJ2, CTLA4, PLAAT4, GALNT5, NAALADL2, MRLN, PLN, HMSD, RASSF9,
ADAM20, PRDM9, FCER1A, FABP4, TAS2R20, WDPCP, KRTAP9-1, EIF3C, LPA, IFNE, AZIN1, OR2L3, ALG13, IMPG2, SPATA31G1, BCHE, YIPF4, OR9G9, SCG2, PEX11G, MBNL2, ZNG1E, DACT1, SPTA1, MYH15,
OR1R1, DCAF8L2, DNAAF4, MRPL47, NDUFB5, UGT2B10, VPS72, SPATS2L, SDHAF1, TEK, KLRK1, HTR1E, LMO3, HTN3, TMIGD3, OR2B6, AIMP1, IL9, OR4S2, PCDHGA9, HMGB4, PPP1R15A, QRSL1, VN1R1, TMEM52B,
RPGRIP1, HMGN5, LYG1, PMPCB, OPN1MW3, UGT2B28, INTS6L, GARIN6, SGCG, TMEM212, FUNDC2, NR5A2, TNIP3, DEFB112, APOL3, PCDHGB3, BTBD3, NME9, TFEC, CTAGE8, PSMB2, AKAP14, SLC7A13, OR2A2, DSCAM,
UGT2B4, ST6GALNAC5, TRIM64, KLHL8, CDC14A, EXOSC8, PCDHB5, CYP3A5, UGT2B7, PRAMEF15, ENTHD1, AGTR1, SRBD1, LRR1, COPS3, NLRP4, NIPSNAP3A, GCLC, RANGRF, TRIM50, FKBP6, OR10AG1, CDH26, ANKFN1, STOML3,
GYPB, OR5A2, OR2M5, GABRA1, RNASE6, PRAMEF5, MEI4, SLU7, TRAPPC3L, PRAMEF26, THSD1, CAPN13, SLC1A3, NPFFR2, CDC73, FAM240A, NOTO, PRRG4, OR2L8, OR10K2, OR4Q3, EYS, GABRA2, OR9H1, DDI2,
PRR23D2, OR5D18, KLRC1, CHD1L, HAPLN1, XPOT, OR2L5, IFNB1, LRRC37A3, PLGLB1, ABCB1, OR4D9, HEPN1, PPP1R3A, GALNT3, RAP1B, RBM44, FBXO25, CYP4X1, SNX31, OR5B3, PTP4A1, ZNF470, MYO1H, SPDYA,
DUSP19, POLR1A, APOH, GALNTL6, ANGPTL1, LRRC2, PIK3C2G, OR4K13, CALM1, UGT2B15, OR4A47, FAR1, ZNF705B, PRPF38A, CCL18, PSKH2, CNIH1, DEFB126, SMPDL3B, CYP7A1, OR4K17, TM2D1, DNAJC8, COX7A2, IDO2,
DEFB132, SP8, ARID5B, FAM135A, RNF7, OR10Z1, IL21, GNL3, HTR3E, PAFAH1B1, PCDHB15, MLLT10, CRIPTO3, USP30, SLITRK6, DEUP1, OR4K14, CD200R1L, KRTAP20-2, MYRIP, PCDHB16, MICAL1, METAP2, PMEL, NFKB2,
CYB5R2, HSD3B2, RBAK-RBAKDN, ABCA9, ZNF136, OR8G1, GRID2, OR11H7, TMEM98, ALDH1A1, TTR, GPR22, OR4K2, AFF1, IZUMO3, DGKB, SLC4A4, PP2D1, CDKL4, RNF43, CFH, TM6SF1, KRTAP13-4, NYAP2, RNF114,
OR2B8, BNIP2, CALD1, LONP2, CASP1, OR2L2, UBE2E3, OR13F1, FKBPL, HTATIP2, SLC35A5, SEC23A, BRMS1L, ASDURF, FDCSP, SLC39A13-AS1, FPR3, NLRP1, FAM110B, ECM1, P2RY12, TAS2R10, MEF2C, SSR3, OR2T3,
IZUMO2, PDHA2, XAGE2, FRRS1, ATAD1, MGAT4C, VN1R5, PPP2R3B, PCDHGB7, ZBBX, EPYC, ITGB5, KGD4, VRK1, OR5W2, GIMD1, CRHBP, NBPF19, CDK12, VXN, TAF13, CNOT6, TGFBR3, PPME1, CD1E,
MAGEB16, TRAPPC12, RPL11, TMEM67, KIAA0408, RPS27A, FPR1, TYR, PCDHA5, MSR1, AKAP17A, CABCOCO1, PPP1R36, CANT1, TRIM43B, MARCHF7, SLC25A46, SLC35A1, ZNF268, HRH4, OR9K2, CARD16, ZNF396, HOOK3, HNF1A,
LRRC17, OR4F17, CXCL11, MYOZ2, CFAP97D2, NFKBIE, RFPL4AL1, RFPL4A, PRAMEF9, TRPA1, ZNF627, ELOF1, UPK1B, DUXA, TMEM94, GOLGA8B, CTR9, IL23A, ZEB2, MBTPS2, DDHD2, POLR3E, KLHL15, ADH1A, PFN2,
NEMF, CHGA, PNLIP, SCGB1D1, NUSAP1, TRIM43, ACSM2B, ATF7, KDSR-DT, MAGEA8, TM4SF4, SMLR1, BBOX1, SGK1, DNAJC28, INPP1, FBXO9, POLR2D, ANKRD30B, FAM240B, OR10W1, OR4F6, EBLN1, CLK4, WDR36,
SPINK7, HBE1, OR51B5, TRIM39, LRRK2, OR5L2, UBA5, PSMD6, UGT2B11, BTLA, NLGN4Y, DEFB103A, OR8H1, NAALAD2, TP53RK, NSUN6, ARL5B, CA13, SAP18, KLF7, TAS2R39, SLC14A2, DLX1, TPBG, CPE,
SLC15A5, COL9A1, PRAMEF33, PELI2, H2AC11, OR52I1, LGALS3, SLCO1B3-SLCO1B7, AGMO, OR8H2, RCOR3, DCLRE1A, CASQ2, CASP5, PRL, HIPK1, ZFX, TMPRSS11E, AP1AR, TARP, EFCAB3, ZNF546, OR2L13, SYNPR, OOSP4A,
ATXN1L, PRKAR1A, PRKG2, DEFB131A, GRM3, SCEL, ZNF280A, UFL1, NDRG1, PFDN4, SPINT1, SLCO1B3, DPH6, OR6C3, PHOX2B, PCDHA9, FMO4, FRMD4A, CYP4Z1, TRIM23, MC2R, SMCO3, BLOC1S5, NDST4, KRTAP6-2,
USP40, IFNAR1, KLHL41, FOXN3, SMR3A, GULP1, ZNF713, NUP205, CYP2S1, MTMR1, SPATA21, BAAT, OR10A7, SGCZ, OR4E2, NEO1, SMOX, ANKUB1, TINAG, PDXDC1, OPN3, RPTN, GABRG1, RFC3, A4GNT,
ENAM, MYL2, CDK1, CSN1S1, ITPRID2, NHERF4, GPR15, LRRC30, SPRY1, MYOCOS, ZNF112, SLC2A12, TTC29, BHLHE22, SEH1L, NPVF, PTPRC, BRDT, SERPINB10, LPL, GTPBP8, ADGRL2, LRTM3, RBM19, TVP23C-CDRT4,
CRB1, PCDHGA6, NSF, DBF4, KLRF1, SLCO1B1, GRAMD2B, SPX, GIMAP7, ARMC8, CPNE4, CPLX4, TEX13D, PSMA6, TMEM39B, OR52D1, BSPH1, IHO1, INHBC, VCF1, GID8, CD101, DIO2, OVCH2, PXDNL,
EFCAB10, UQCC1, RUNX2, PIK3CG, TRIM55, UGT2A1, OR4B1, INSIG2, CACNA1D, PDE6G, PLPP6, RGS3, OR8S1, ARL4D, DRICH1, ARMH3, RPP14, HTD2, CR2, RRAGB, KRT25, TAS2R50, ARHGAP8, MIPEP, COPS5,
OPRM1, CWC27, CTSV, KCNU1, RPS21, KYNU, ARMCX1, ARMCX5-GPRASP2, UQCRC1, RYR1, PTRH2, MINDY4B, RSL24D1, ZNF57, MED30, KRTAP20-1, MAGIX, TRIM64C, CLEC1B, SCARA3, ENTREP1, HESX1, APPL1, GOLT1A, UGT2A3,
DPPA2, OOSP4B, MROH9, PHLDB2, CD84, LIPH, CXCR1, APLP2, RIMBP2, RGL4, PI4KB, KLHL6, ADA2, TINAGL1, SMCO2, ZYG11A, FAM110A, FIBIN, FFAR2, AKR1C2, PKD2L2, CCDC149, ARMC1, OR5BS1, CLEC2A,
WDR18, CYB5R4, GIPC3, GNAO1, PCDHA3, DEFB108B, OR5T2, DMXL1, PLEKHG7, POSTN, NUGGC, OR8D1, MCU, SUGCT, NHLRC1, IL20RB, FBN2, SNU13, MRPS34, TET2, GTF2E2, SPATA16, OR1A2, LYRM9, APOL6,
KRTAP9-3, OR14J1, RHOJ, GNAT3, BRIP1, SLC28A2, MEP1A, HTN1, OR6C76, TMEM81, RFC5, ASB5, PITRM1, GPHB5, OR2T5, JPT1, DDX19A, GPR149, STEAP2, UNC45B, YJU2B, CLEC1A, MAP1LC3C, CCDC18, GPC6,
SYT1, ETAA1, ZNF484, TMEM156, GLT6D1, NEIL1, OR6C4, C1GALT1, NUP107, VIPR1, ARL14EP, MRPS35, MSANTD3, PCDHGA11, NPL, PLAC1, MAP2K5-DT, ADRA1B, IPO11, IGSF1, PODN, GFRAL, PRAMEF14, SCHIP1, OR2G6,
LINC02268, NFAT5, STAT4, BCO2, PRAMEF13, BMP5, SEC11C, A1CF, COMMD3-BMI1, SLC19A1, FBXO40, FAM181A, SELENOI, COMMD3, SHISAL1, TAF11L12, PNN, RBM7, POP5, MRPS30, U2SURP, OR2AJ1, PRAMEF20, LINGO4, BTN3A2,
PAQR9, PTHLH, IFNW1, LNC-LBCS, GRM7, MAPK6, NMT1, BUB1B-PAK6, TMEM225B, API5, GXYLT2, CTSS, KCNJ16, RLF, DSG1, PCDHGB4, CXCL13, NXPE4, G6PC1, POT1, SNX12, HOXB2, CCDC47, OR52N5, HLA-DQA2,
OR13C8, PAGE2, GPATCH2L, SDR16C5, SBDS, ZFHX4, TP63, FSD2, KIR2DL3, BTN3A3, HTR2B, PNLIPRP1, MYH13, HBG2, LIPF, SH3RF2, KIR3DL2, PER2, RPS29, RNF146, RTBDN, TRIM13, OR5L1, DRD3, BCAS2,
ACKR4, LIMK2, SPACA1, RHOU, INTS7, AGFG2, DTL, CCDC54, TRIM24, ZNF561, TRIM74, OR5I1, BPGM, ANO5, FRG2C, ZPBP, NANOGNB, PLSCR4, OR2A14, GJE1, OR52A1, FOCAD, KRTAP11-1, ATP10B, CEP63,
IFIT5, TMCO6, SNRNP48, EPG5, EIF2S3B, LRRC69, TAFA2, FAM167A, CDH12, RAB3C, CFC1, FABP7, CAMSAP3, NEB, PDE8B, MOGAT1, KRCC1, SIDT1, CCDC152, CUTC, CCRL2, TCEAL2, CCDC198, GPR42, DNAJC12,
ZNF234, DEFB131B, POU2AF2, CLEC6A, MYH8, REXO5, KLHL9, CYP4B1, TAF5, GUCY2F, GCNT3, OAS2, DMAP1, KHDC1L, BANP, LCE4A, SRFBP1, OR8K5, PALS2, TAFA4, SLC5A4, PCDHGA4, ZNF34, CCDC180, TXNDC2,
GBP4, OR2M7, SPATA31D4, SPATA31D3, PLAC8, GAGE12B, TLR8, RBMS3, SEC23B, DPRX, FAM47E-STBD1, CERS4, CPA4, CAPN7, HAO2, WDR41, GCM1, HEPH, ZKSCAN2, KRTAP19-4, TEX101, ABHD5, COL6A3, NPIPB3, NPIPB4,
BPNT1, REG4, RHAG, PPIG, PCDHGA10, FAM47C, ASCL3, FAM3D, POTEE, LY9, TMEM8B, MBD4, DTX3L, PCDHA4, ATP5MGL, IL18RAP, NXF2B, SGK3, GPR82, INSL5, OR56A1, INIP, SLC71A2, ZNF22, DYNLT5,
HMMR, OR5B12, SCPPPQ1, KCNH8, LRRC9, MAP2K6, REP15, SAP30, DLX6, PAGE2B, MAP3K21, FPGT-TNNI3K, CHST11, OR4A15, EPGN, HINT1, ADAMTS13, SLC2A3, PCDHA11, PKHD1, PM20D1, LANCL1, MCM8, GLRA2, PLEKHO2,
PMF1-BGLAP, CCDC179, G6PC2, PPDPFL, KLB, OSTN, GMNC, SLC35G6, HDX, HS2ST1, SELENOF, CATSPERB, PPP1R26, TRIM49B, TRIM49C, BRPF3, OR4F29, OR4F21, OR4F16, PLSCR5, KRR1, CPAMD8, CHRNB3, VSIG1, TYRP1,
DORIP1, KAT7, ESD, MSANTD5, TPSB2, ARHGAP11A, SERTM2, OR1B1, SLC38A1, DNAJB2, RPL17-C18orf32, IL31RA, LEKR1, DAB2, CSNK2B, FASLG, PCYT1B, TSPAN3, ZNF254, ZNF460, OR4C6, GPX6, ST18, HSD17B6, GKAP1,
OR5H15, SLC25A40, SLC24A4, TRAM1L1, VEPH1, MYH1, EFCAB5, OCLN, TMEM207, TRIP4, PCLAF, CD2, VCAM1, UBAP2L, FSD1L, AARD, AKR1B10, LPAR4, KLHL7, IRF1, VANGL2, F9, PALMD, FIGN, LSMEM1,
FMO5, GLMN, PGLYRP4, PRXL2A, PSD4, AMY1A, PTTG1, RNASE1, KRTAP4-1, PDE6H, SPINT4, OR6C6, DMRTB1, NT5C1B-RDH14, PRMT6, NREP, PPP1R21, COMMD4, RBM33-DT, HHAT, LIPC, SPMIP11, ANAPC16, CLDN14, IFNA21,
CFTR, OR2W1, CD226, STXBP3, MYRFL, BMP10, ZNF804A, CYLC1, CNNM1, ACSF3, OR4N2, CRLF2, MFAP5, SGMS2, GGCT, GSTO1, HFE, NUBPL, ZNF813, SAMSN1, KCTD3, LPO, RFXANK, STK11IP, OR51M1,
TIGD6, HMGXB3, ARK2N, FEM1C, COL10A1, FOXG1, CPLANE1, SLC25A41, PGLYRP2, DNAJB6, OR8B8, NFKBIZ, ABT1, MSS51, COL5A2, SPMAP2L, NENF, SLC12A3, CLRN1, SPATA18, RELA, PLEKHA5, OR6P1, BOD1L1, SNX2,
TM4SF20, UTP11, MMAB, MVK, TAX1BP1, FERRY3, PRR19, DTX2, PCDHA10, EYA4, STK17B, NPIPB6, OR2W3, LGALS12, MAGEB3, SRP72, TAS2R7, OR11G2, ZFYVE16, HELT, OR1K1, OR5AL1, FAM161A, OR6C1, OR3A1,
ABCA13, LGALS14, PIAS4, CYP2C8, RTRAF, UVRAG, NPIPB8, OR5K2, ZC3H11B, NPIPB9, STRADB, EI24, RFPL4B, CFAP161, SLC22A9, STX8, CFAP52, CPHXL, OR14C36, OR2A12, SPDYE8, FGB, PDHX, ADH1B, TRPC1,
MYL1, ZNF595, SERPINI2, HOATZ, IRF2-DT, LMOD3, DUSP12, HOXA2, NCAM1, DIAPH3, ZCCHC13, AGBL3, PBXIP1, USP7, ASB15, OR5AN1, TRAF1, ITGA2, LRIG3, TMSB10, C1QBP, OR5AK2, MAT2B, OR8I2, HECTD2,
RPA3, GFRA1, KICS2, SNRPD2, SMG8, MPZ, MGST3, TNFSF11, TAS2R30, IBSP, CDC42EP3, HMG20A, RGS9BP, SIRT4, TRPC7, MARCHF2, ADAM28, ING3, TRPM8, DERA, PDE1A, CR1, SULT1C4, SCAND1, SLC16A7,
KLHDC1, SMC4, ABHD16B, EVI5, HUWE1, ALOX15B, RIT2, MFSD11, MUC5AC, LGALS13, CFAP141, SLAMF7, IFIT1B, RGPD1, PSMD3, HADHB, FBXO27, ZNF880, CACNG1, SYNDIG1, CLCF1, SH2D3C, WFDC13, RPS6KA1, FILIP1L,
NEUROD6, UGT1A10, CAVIN4, CCNB1IP1, GSDMB, LRRC31, CACNB3, ECSIT, SF3B2, RSBN1L, SLC39A2, LSM5, RPL35A, JCAD, BBX, OR9I1, ANKEF1, TTC5, DEDD2, M6PR, SCD, NEUROD4, CLEC4G, OR13H1, GTF3C6,
KIF24, PARP9, CFAP126, SPATA31H1, HERC6, OR2G3, PHF6, OR10J1, MLPH, CYTIP, IL22, GDAP1, PNPLA3, TARM1, TRMU, OR4D11, FGF13, RNF128, SLC31A2, KNL1, SLC6A4, ZNF224, GIMAP2, OR5D16, SLC30A10,
ZNF500, ELSPBP1, ACSS3, RNF150, OR12D1, SLC22A24, DIRAS3, CTSC, SCYL2, AADAC, MYADML2, ANKLE1, FBXL2, SARS2, CDYL, WNT16, PODXL2, ZBED1, DHRSX, RNLS, ABLIM1, CDPF1, OR2T4, CES5A, IDS,
AKAP11, CD86, KDM4F, COG6, ZSWIM8, ASIC5, RGS22, COL14A1, RTL3, ATP6V1G2, KRTAP19-6, TMEM219, ANO3, EXTL3, LNX1, VSTM1, SERPINA7, CRADD, FANCD2, PCDHGA5, CCDC81, SPMIP7, RBMY1F, RBMY1E, RBMY1D,
MAPRE1, CLASRP, GJB4, PLEKHG1, ALG9, BTG4, HDAC2, PPP2CB, ZNRF2, MYH10, SNRPE, CAPZA2, THRSP, CUBN, SLC2A9, KIFAP3, OR12D3, MS4A8, ADAM21, COX16, SYNJ2BP, SYNJ2BP-COX16, ARR3, IFIT3, IL9R,
LCA5, RASGRP3, LRRC39, LY6G6F, FAM186A, HYAL4, INSL4, SAMD9L, NSRP1, OR8B4, MINAR2, ADGRF1, WAC, ANXA3, ATCAY, CHID1, SH3BP5, SULT1B1, PSMA2, MRPL32, CLDN25, CHAF1A, SS18L2, TRIM42, LCOR,
KIN, CAV2, UTP14C, CLDN10, MRGPRX2, SIAE, GLTPD2, OR2T11, FCRL4, SPATA45, C2CD3, TGIF2LX, DPYD, ROS1, KCNMB3, IFT56, CPLX2, FAM3C, ZNF492, TBC1D2B, HIGD1C, CLCN3, NEK1, TMEM232, TMEM17,
FUT4, C1QTNF1, PHYHD1, OR13C4, OR2B2, TNIP1, CALCRL, IFNL1, GSTA5, SCYGR7, TTI2, TLR10, YTHDF3, NME4, CD163, DPP10, OR4F3, ANTXR2, PRPF38B, HHLA1, EPSTI1, AKR1E2, NUDT9, PTGR2, TTC36,
DPPA3, SLC13A1, THBS1, HNRNPA3, POLI, PI15, TXNIP, IKZF3, HSFY2, CEPT1, AICDA, MRPL48, TMEM252, BHLHE41, PYDC2, TAS2R4, MTRF1, OR2T6, AMPD2, IFI44L, SOSTDC1, ADAM32, PBLD, CAPZA3, PLCZ1,
NTS, H4C7, ZC3HAV1, TUBGCP5, ATAD2, IQCF1, SMIM10, PCDHB12, COLEC10, LRRN4, FRMPD2, SLC18B1, POLR1E, GLYAT, GLRA3, OR2H1, CELA2A, TRPS1, VTA1, SEMG2, DTX1, CRYBA1, GRHL2, TCHHL1, NBPF4,
N4BP1, WDR11, NDUFS4, GLIPR1, SENP6, OR4Q2, MRS2, TERB2, DMTF1, PATE3, THBS2, CFHR3, OR8A1, IL36R, RAB33B, LRP12, OR11H4, TNKS, ECT2, S100PBP, GP2, CNTN5, TMEM254, OR51B2, DHRS9,
CREBRF, HAUS1, ATP5F1A, CORO7-PAM16, GTF2IRD2B, SUCNR1, GNG8, ZNF891, ZNF10, RPS8, CHIA, LRIT3, ARL17B, UBQLNL, MIA3, CTSB, SRY, IFI35, HMHB1, DNAI2, COPS2, SINHCAF, KCNAB1, TGFB2, ACOT2,
PHGDH, CFAP45, ASB1, CD53, CEP126, DTHD1, CYTH4, KCNK7, RHOD, HEATR5B, DLG1, SUCO, CNTN1, IRAG2, SERPINA9, IPO5, LECT2, HLF, SMAD9, IL13RA1, PCDHA2, TAF11L2, TAF11L13, FER1L6, GRM8,
FABP5, NEK7, ACTL8, RAB6C, SLC26A11, KRTAP19-3, ANKRD22, SLITRK2, OR52E6, NR4A1AS, ZNF474, ZNF475, EED, SLC4A5, LAIR1, CCL20, SST, MTERF3, HTR3C, GKN2, SCGN, OR4C12, COL21A1, TPCN1, DRC10,
MBD3L4, STXBP5, ALDH1A3, HLA-DOA, OR14L1, ZNF354C, HSFY1, ALG10B, MACIR, NRBF2, RXRG, BMP4, HEXB, SUMO4, MEP1B, JADE3, SNIP1, GARIN4, NAB1, GLYATL1B, DOLPP1, DDR1, SPRYD3, TBPL1, STK35,
USP5, ST8SIA3, CDH20, AARS2, SLC23A1, LRRTM3, BCKDHB, DEFB130A, POU2F1, MED31, SIRT2, TAFA1, MOCS2, OR6B1, OR5T1, OR56B4, KRT12, XKR8, OOEP, FXN, ATXN7L3B, IGSF23, LRRC66, MYOT, CHML,
DUSP11, SOAT1, ANP32A, THAP6, SSU72L2, DDX43, TCEAL4, CPSF1, CD28, SRRM1, AGR2, RTN3, ALG1L2, RBM25, FLG2, FBXW10, ZNF285, FES, TBR1, POM121, CD1C, ANXA7, PATL2, B2M, OR8B12,
CCNDBP1, SPO11, MS4A5, CSF1, ADGRL3, AKAP4, TMPO, DTWD1, FAM227B, IFNA10, IFNA17, IMPG1, TTYH1, ZFP42, DCAF11, TIPE3, RAB4B, GLRB, SLC7A2, UBP1, PYHIN1, IL10RB, CABIN1, PLB1, GTSF1,
LHFPL2, ZNF93, HGD, ADPRH, GSDMC, ANXA9, IL25, ZNF705G, ZNF519, IGFBP2, PSMD14, GABRR3, CCDC68, LEAP2, MYO16, VPS50, ECM2, AVEN, PTPN21, PDK3, GARIN3, FAM149B1, OR5AP2, TGFBR2, GDAP1L1,
CHD8, MS4A6E, ZNF677, GJC3, ZXDB, H2BC9, UBE2K, SCOC, TNFSF15, GCSAML, CABLES1, CENPVL1, RUBCNL, EFTUD2, MCCC2, KCNJ6, RGPD4, MUC22, FICD, RNF220, DOT1L, AP3B1, CCR5, ZNF674, GPX8,
TASL, TNS4, AMY2B, FITM1, GRXCR2, MAP7D3, DYDC2, LRRC37A2, ATP5F1B, SEC61A1, SCRN3, CIRSR, EXT2, HELB, TPSAB1, B4GALNT2, VPS4A, RPL15, PDK2, IFTAP, MYH4, ADAMDEC1, ASB18, NCBP1, TSTD2,
PEX7, CCNT2, DEFB114, NKTR, OR10G9, GUCA1C, PBRM1, RPTOR, ZNF92, H2AC25, NNT, OR5D14, GPX3, ARF6, TFB1M, LTV1, DNASE2B, NCAPH, GSTA3, MYO3B, KLHL12, CFAP210, HADH, CST11, TCEANC2,
ESRP2, TIMD4, ERMN, OR4K3, PDCD2, CCDC70, CBLN2, LGALS8, TRIM39-RPP21, GPAM, NHLRC2, UGCG, ARHGAP28, TCF7L2, GNG5, CLCA1, ATP1B2, CLRN3, ICE1, OR10G7, CHIC1, SERPINA2, TNFRSF1B, ATMIN, CAPNS1,
PCDHGB5, GTF3C1, KATNIP, OR2B3, ARMC5, LDHA, KTN1, SPATA17, CYLC2, CTSL, COCH, GTPBP10, AATF, CYP2A13, PCCB, GOLPH3L, CCT5, ATPSCKMT, ABCB5, NKAPL, UHMK1, VMA21, MRAP2, MRPS11, MRPL46,
MEF2A, SULF1, PRR5L, NDUFS7, LARP1B, MYPN, MMRN1, PATE2, IL1A, DBX1, PTCD3, SKAP2, LAMB1, FLG, CCHCR1, OTOGL, LYZL1, ZNF235, FZR1, TRDN, PEX14, MAP1LC3B2, IFT81, ARSF, H2BN1,
CMTM8, LEO1, OR4N5, TLR1, KRTAP5-10, PBK, LOXL2, SERINC3, SMIM13, DKK2, CCNG2, COL15A1, RPS6KA6, UBXN4, HPCA, CLEC7A, COX7A2L, KRTAP21-2, ZDHHC2, DAND5, PRR23E, PLEKHB2, MINAR1, ZFP14, SEC24A,
TMCO2, OR6C2, SLC2A14, IL36RN, TAAR6, CNTN6, PIGG, ZNF721, BBC3, UST, MGME1, RFESD, PSMC1, SLC38A3, OR4C16, ZNF177, DDX56, RGPD8, GALNT14, ZNF726, OR6N2, RGS20, OR2C3, CRLS1, ZSWIM5,
CDC42SE2, CRCP, CTNNB1, PALLD, ZNF324B, ZNF221, HLA-E, DAAM2, ACAD10, C6orf89, CTIF, CFAP299, GDA, ZNF776, ITGA4, FKBP7, FAM117A, TRIM60, COQ10B, BROX, ANKRD20A1, CDC23, OR9G4, RIPOR2, RPL41,
H2BW2, HIVEP1, GTF2H4, OR52E4, FA2H, FKBP1C, RPSA2, BZW2, RHEX, TEX11, DEFB130B, ZDHHC11B, TCP11, PBDC1, DNAH14, TOR1AIP1, WDR17, PECR, PIF1, TYW1B, KRT26, FASTKD1, SUPT20H, RAB43, SETDB1,
ZNF513, CCDC116, POLR3G, CZIB, BRD2, ADHFE1, LAIR2, CFAP47, SYTL5, RYBP, FETUB, ZNF226, SNRNP70, ELMOD3, NCOA7, UBE2D2, COQ8A, HMCES, OR6A2, PAAF1, WASL-DT, POU3F4, MED6, TCTA, ZNF735,
UBAP1L, CAPSL, CXCL10, PPARGC1A, TAF11L14, DSG4, UBN2, WDR44, CFAP300, FAM170A, GPR150, ARHGAP29, AFF3, OR52E1, PTPRU, FOXC2, TIGIT, SCN8A, RPS20, AS3MT, FGF12, MEF2B, BORCS8, BORCS8-MEF2B, IKBKB,
MCM5, ZFY, VCP, RTL8C, PCDHGA12, TMEM260, EIF3L, ISY1-RAB43, RAD17, PRRC2B, SPINK4, OR5B17, SREK1, KANTR, POLG2, CER1, TRPC6, TFAP2B, AMY1C, AGXT, MIURF, ITFG1, CPA5, ZP4, H2AB2,
H3C13, EIF4EBP2, HOXD11, ARHGEF7, NUTM2G, AREG, OR10A6, RTF1, PTPRQ, SPARCL1, FMNL2, KLRB1, SLC9B2, NSUN7, ATXN2L, SLC35G1, GOLGA8J, AMPD1, SEPTIN14, ALDH3B2, FABP12, OR4F15, PCDHGC3, CADPS2, GLIPR1L2,
TRMT11, MPP4, GPC5, RAB7A, LPXN, MUC7, HSPA8, TRIAP1, SLC4A9, NSA2, DEFB116, DCAF17, TNFAIP6, MRPS22, SCO1, IAPP, ART4, NFIA, AP2B1, KRTAP19-8, PRDM13, SERTM1, SNX27, CELA2B, HSD17B4,
NOSTRIN, DNM3, FAM32A, FKTN, TVP23B, C4BPB, OR1L1, TMEM101, KRTAP20-3, PLXNA4, UBQLN2, KLHL4, IRAK1BP1, OR14A2, REG1B, FSBP, GPR21, IYD, APBB2, CA3, DRP2, CT47C1, PIGC, ZNF205, STX19,
OR4C45, PGCKA1, ATAD5, CEP57L1, C4BPA, SYT16, HTR3D, RPF1, SYBU, GPSM2, ILF2, MTNR1B, FNDC7, SWT1, SLC17A3, OR51B6, SNX18, FABP2, MPZL2, NLRP6, KCTD6, OR5AR1, FAM174B, UPK3B, SLC25A38,
HTR3B, IL20, PCDHB11, MAN2A2, LILRB1, CDH9, AOAH, SH3BGRL2, APOBEC1, TCAF1, PHF24, IFNA7, IFNA14, CRELD2, SLC9A1, ARHGAP19, FAM184A, RAD51AP1, VAMP4, COL4A2, BRINP2, ZNF716, SETD4, SERPINB6, PRCP,
MORC2, ARL13A, BAG3, COX15, H2AC19, TET1, ITIH1, TSPO2, CREB5, PGK2, NBDY, CCDC182, AVL9, KRTAP10-11, PLOD2, CFAP68, ZNF451, SFTA2, CLEC10A, JCHAIN, ADAMTSL4, OR8J1, OR6C70, SFT2D1, CDC7,
DNAJC21, CRYM, SPG11, SCML4, MBD3L5, HELLS, SACS, RPLP1, CABP5, MPHOSPH8, CPA6, VSTM2A, BLVRA, VAPB, SEC24C, CAV1, SPRY2, ZBTB41, EID2B, FAM229B, ABRACL, USP47, EBLN2, GNPDA1, SLC26A3,
LAMB4, PCDHB4, EPB41L5, MTMR2, SLC25A15, BMPR1A, ABCB4, PLEKHS1, CIAO2A, NOP53, DEFB128, HVCN1, EMSY, INO80B, SLC22A8, TRIM49, OR4K15, TEX36, TXLNA, LRCH3, KRTAP12-3, ZNF354A, EPHA7, PRMT1, SMIM11,
CYP19A1, SELENOK, GAPT, FSTL5, MTAP, ZC3H11C, TREML4, RAB9B, TCP11X2, RPAP2, CARMIL3, SLC29A1, CBLL1, UBTFL1, SMAD1, H2AC4, ADCY1, ZNF25, DYSF, IGLL5, RAB30, GOLGA8T, SLC17A1, PKIG, RBP7,
SPART, ARSH, VASP, BICRA, ZNF17, CAPN12, SCGB1D2, SPINK13, SLC6A16, MPV17L, ZNF843, PI16, NEU3, KLK14, MTFP1, PSMC6, GHRH, ERVV-1, MIER3, RDM1, UTP6, TNRC18, SRSF8, IFI44, PSMB9,
LAMTOR3, TRMT9B, RBM11, SLC40A1, CDK5RAP2, NMUR2, SLC16A12, SCN3A, OR7A5, OR7C1, PLBD2, ANTXRL, CFAP73, MYL10, NIF3L1, CASP10, ZNF155, VHLL, NQO2, SCAF1, PHEX, LRFN3, IFNA13, NCOA4, LDHD,
CD3D, NRN1L, NAPSA, ANAPC15, IGSF8, SFI1, ADAM17, OR5M11, ZNF331, TDRD3, PSMA7, TRIM45, OR7C2, ZNF24, CHURC1-FNTB, RNASE3, MSH5, MTRFR, RNASE7, ZNF114, CEACAM21, ZNF554, NICN1, OR12D2, TMEM191B,
EVC, GPNMB, AKAP7, ACE2, GNAL, RAP2C, PTGDR2, NRP2, GADD45A, G2E3, KCNRG, PLCB2, ABI1, NLE1, RECK, BIRC5, GJA1, CYP2B6, MUC19, CSGALNACT2, OR8G5, GARS1, OR5T3, EIF4A2, DIS3L,
OR2J2, NFE2L1, LEUTX, KIF18A, METTL15, DUXB, RWDD1, CDH13, FAM228B, SF3B6, KANSL1, SPESP1, ZNF208, TATDN3, DUT, PCDHB6, UGT1A7, ZNF157, NDFIP1, CPA2, RAB12, IGFL2, HHLA2, CCN6, GLCCI1,
IL2, GJA8, FAM13B, SRGAP1, PCDHA12, PIMREG, SNRK, MADCAM1, CTNNA2, FSIP2, CENPI, MRPL40, SLC10A4, SPDYE3, SPDYE13, YEATS4, HBB, MOB4, CCDC80, CNIH4, CLIC2, TMC1, CALN1, MS4A1, DENND1C,
ZNF227, CIPC, RERG, SPATA7, NDUFV2, CLIC1, RAB27B, LPIN3, ZNF322, SRI, CA1, SLC35C1, OR2T27, OR5J2, OR2C1, NCMAP, FAM234B, GPR87, PAX3, CNKSR2, SAP30BP, ZNF8, RECQL5, DOK6, P2RY10,
THRA, TMEM263, ZNF518A, NCSTN, UTP4, ALS2, ZNF585A, PDE6D, TRAT1, IQCE, SLC9A9, HUS1, PPIAL4E, PLAC8L1, PRSS35, CDKN3, GRIA1, TSC22D2, ECI2, HOXD1, UFM1, NODAL, AGAP5, ZNF572, RAB42

Link: https://ncbi.nlm.nih.gov/gene/100288687
